Set: il2ra
Organism: Homo sapiens
Source: Harmonizome dataset GeneRIF Biological Term Annotations
Set type: biological term
Association: gene-biological term associations from literature-supported statements describing functions of genes
Measurement: association by literature curation
interleukin 2 receptor, alpha. The interleukin 2 (IL2) receptor alpha (IL2RA) and beta (IL2RB) chains, together with the common gamma chain (IL2RG), constitute the high-affinity IL2 receptor. Homodimeric alpha chains (IL2RA) result in low-affinity receptor, while homodimeric beta (IL2RB) chains produce a medium-affinity receptor. Normally an integral-membrane protein, soluble IL2RA has been isolated and determined to result from extracellular proteolyisis. Alternately-spliced IL2RA mRNAs have been isolated, but the significance of each is presently unknown. Mutations in this gene are associated with interleukin 2 receptor alpha deficiency.[provided by RefSeq, Nov 2009] (NCBI Entrez Gene Database, 3559)

Genes (21):
PTPN2, MIR182, CD58, IL21, HLA-DRA, IL7R, CTLA4, IKBKB, CLEC16A, LTA, TNF, SKP2, CCNE1, IL2, CCND3, IL2RB, MGAT1, CKS1B, CDK2, IL2RA, STAT3
